Organism: Homo sapiens
Source: Enrichr library BioPlex 2017
Set type: proteins that physically interact with the named protein or belong to its complex
Resource: http://bioplex.hms.harvard.edu/

Genes (10):
- ARL6IP5 (ARF like GTPase 6 interacting protein 5)
- ATP5F1B (ATP synthase F1 subunit beta)
- ATP5PB (ATP synthase peripheral stalk-membrane subunit b)
- GNB2 (G protein subunit beta 2)
- GNG5 (G protein subunit gamma 5)
- GOLGA5 (golgin A5)
- GPHRA (golgi pH regulator A)
- NAT14 (N-acetyltransferase 14 (putative))
- RETREG3 (reticulophagy regulator family member 3)
- TBC1D24 (TBC1 domain family member 24)

Gene list: SLC6A5
